# Distal 16p11.2 microdeletion syndrome

Organism: Homo sapiens
Source: Orphanet rare diseases and associated genes

Distal 16p11.2 microdeletion syndrome is a rare chromosomal anomaly syndrome resulting from the partial deletion of the short arm of chromosome 16 with a highly variable phenotype typically characterized by developmental delay, mild intellectual disability and autism spectrum disorder. Macrocephaly (apparent by 2 years of age), structural brain malformations, epilepsy, vertebral anomalies and obesity are frequently associated.

Associated genes (1):
- SH2B1 (SH2B adaptor protein 1): role in the phenotype

Identifier: ORPHA:261222
Parent terms: is a Syndromic obesity; is a Partial deletion of the short arm of chromosome 16 syndrome
